Organism: Xenopus tropicalis
Source: Gene Ontology annotations
Aspect: molecular function
Evidence codes: IBA biological aspect of ancestor; IEA electronic annotation

Genes annotated directly (1):
- siae (sialic acid acetylesterase): enables, IEA; IBA

GO term: sialate O-acetylesterase activity
Catalysis of the reaction: N-acetyl-O-acetylneuraminate (free or glycosidically bound) + H2O = N-acetylneuraminate + acetate.
Identifier: GO:0001681
Parent terms: is a acetylesterase activity
